# Hyperemesis Gravidarum

Organism: Homo sapiens
Source: DisGeNET, all sources
Class: Sign or Symptom

Score 0.1 to 0.3 (2):
- TSHR (thyroid stimulating hormone receptor)
- SELENON (selenoprotein N)

Score below 0.1, mostly text-mined (19):
- GDF15 (growth differentiation factor 15)
- IGFBP7 (insulin like growth factor binding protein 7)
- ALB (albumin)
- CRP (C-reactive protein)
- ERBB2 (erb-b2 receptor tyrosine kinase 2)
- IL6 (interleukin 6)
- KRT7 (keratin 7)
- NUCB2 (nucleobindin 2)
- PGR (progesterone receptor)
- PON1 (paraoxonase 1)
- PTH (parathyroid hormone)
- RYR2 (ryanodine receptor 2)
- TAL1 (TAL bHLH transcription factor 1, erythroid differentiation factor)
- THAS (thoracoabdominal syndrome)
- TNF (tumor necrosis factor)
- TTR (transthyretin)
- BET1 (Bet1 golgi vesicular membrane trafficking protein)
- SCLY (selenocysteine lyase)
- GFRAL (GDNF family receptor alpha like)

UMLS: C0020450
